Prostaglandin f1alpha
Homo sapiens, DSigDB

Evidence: PubChem bioassay activity

Targets (1):
- PTGER2 (prostaglandin E receptor 2)
